GO term: negative regulation of RIG-I signaling pathway
Species: Macaca mulatta
Database: Gene Ontology annotations
Description: Any process that stops, prevents, or reduces the frequency, rate or extent of the RIG-I signaling pathway.
Identifier: GO:0039536
Synonyms: negative regulation of DDX58 signaling pathway; negative regulation of retinoic acid inducible gene I signaling pathway; negative regulation of RIG-I signalling pathway
Parent terms: is a negative regulation of cytoplasmic pattern recognition receptor signaling pathway; is a regulation of RIG-I signaling pathway
Regulates: negatively regulates RIG-I signaling pathway
Aspect: biological process
Evidence codes: IBA biological aspect of ancestor; IEA electronic annotation

Genes annotated directly (4):
- DHX58 (DExH-box helicase 58): involved in, IBA; IEA
- GPATCH3 (G-patch domain containing 3): involved in, IBA; IEA
- NLRX1 (NLR family member X1): involved in, IBA
- SEC14L1 (SEC14 like lipid binding 1): involved in, IBA; IEA

Genes annotated directly: involved in, IEA (4):
C1QBP, NPLOC4, RNF125, UFD1
